Gene set: TCF12_HepG2_hg19_2
Species: Homo sapiens
Database: Harmonizome dataset ENCODE Transcription Factor Binding Site Profiles
Set type: transcription factor binding site profile
Association: gene-transcription factor binding site profile associations by binding of transcription factor near transcription start site of gene in cell line
Measurement: transcription factor DNA-binding by ChIP-seq

Genes (92):
COL27A1 MSRB1 DHRS2 PRLH PHRF1 FNDC11 TEAD3 UQCC5 DNMT3B PRCP LINC00304 CCDC148 MIR3193 PKP4 MC3R NHERF2 H2AC6 MIR570 NR0B2 LOC100287042 GGNBP1 FAM234A LOC100130238 TNFRSF6B ZNF583
TCAF1 MRPL23-AS1 ARL6IP1 SSC4D GPR31 BTN2A3P ANP32E F7 MTPAP CNPY1 NHLRC1 PUSL1 FOXQ1 PYGM ZMYND11 DYNLT5 ASGR2 RAB40B PRR29 WDR74 TMEM248 SEMA4G SLC7A5P2 C6orf120 SELENOP
CD7 RUNDC1 MIF4GD LOC728752 FOXS1 JPH4 NAB2 RIN1 ERRFI1 DNAJA3 DHRS13 DDB1 ZNF566 H2BC4 SLC45A4 KISS1 PCK1 DDIAS TKFC ARRB1 H4C2 SMARCA1 CALML5 ACAP3 ACOX2
TAAR8 ZNF34 DCTN1 RNU11 FGF19 AARSD1 TGM1 PAPLN LOC284950 TTYH1 ID1 IRGM CXCR2P1 FZD5 MAGOHB WDR27 OR4D1
